Organism: Homo sapiens
Source: Harmonizome dataset GWAS Catalog SNP-Phenotype Associations
Set type: phenotype
Association: gene-phenotype associations by manual GWAS curation
Measurement: genetic association by data aggregation from genome-wide association and other genetic association studies

Genes (12):
- HECTD4 (HECT domain E3 ubiquitin protein ligase 4)
- CCDC63 (coiled-coil domain containing 63)
- OAS3 (2'-5'-oligoadenylate synthetase 3)
- ADH1B (alcohol dehydrogenase 1B (class I), beta polypeptide)
- AUTS2 (activator of transcription and developmental regulator AUTS2)
- LMO1 (LIM domain only 1)
- TRPM8 (transient receptor potential cation channel subfamily M member 8)
- LINC00578 (long independently transcribed non-coding RNA 578)
- PLCL1 (phospholipase C like 1 (inactive))
- ESRRG (estrogen related receptor gamma)
- EXOC5 (exocyst complex component 5)
- SLC26A4 (solute carrier family 26 member 4)

Gene list: Alcohol consumption
Behaviors associated with the ingesting of alcoholic beverages, including social drinking. (Experimental Factor Ontology, EFO_0004329)
Link: https://www.ebi.ac.uk/gwas/search?query=Alcohol consumption
